breast adenocarcinoma
Caenorhabditis elegans, Alliance of Genome Resources disease annotations

A breast carcinoma that originates in the milk ducts and/or lobules (glandular tissue) of the breast.

Identifier: DOID:3458
Synonyms: adenocarcinoma of breast; adenocarcinoma of the breast; mammary adenocarcinoma
Parent terms: is a adenocarcinoma; is a breast carcinoma
Child terms with annotated genes: mammary Paget's disease (1)
Evidence codes: IEA electronic annotation

Associated genes (11):
- brc-1 (Breast cancer type 1 susceptibility protein homolog;RING-type E3 ubiquitin transferase BRCA1): implicated via orthology, IEA based on BRCA1 (Hsa)
- cnp-2 (Calcineurin-interacting protein 2): marker via orthology, IEA based on MUC1 (Hsa)
- ctl-1 (Catalase-2): marker via orthology, IEA based on CAT (Hsa)
- ctl-2 (Peroxisomal catalase 1): marker via orthology, IEA based on CAT (Hsa)
- ctl-3 (Catalase): marker via orthology, IEA based on CAT (Hsa)
- cye-1 (G1/S-specific cyclin-E): implicated via orthology, IEA based on CCNE1 (Hsa)
- egl-15 (Myoblast growth factor receptor egl-15;receptor protein-tyrosine kinase): implicated via orthology, IEA based on FGFR3 (Hsa)
- ksr-1 (Kinase suppressor of Ras A): implicated via orthology, IEA based on KSR1 (Hsa)
- ksr-2 (Kinase suppressor of Ras B): implicated via orthology, IEA based on KSR1 (Hsa)
- mdl-1 (Mad-like protein 1): implicated via orthology, IEA based on Mxi1 (Rno)
- Y46B2A.3 (Fibrinogen C-terminal domain-containing protein): marker via orthology, IEA based on MUC1 (Hsa)

Further genes annotated to more specific terms (1):
let-23
